germ ring
Danio rerio, ZFIN single-gene phenotypes, by affected structure or process

Embryonic structure that forms as a thickened annulus at the blastoderm rim.  The germ ring is thickened because it  is the involuting margin of the blastoderm.

Identifier: ZFA:0000111
Parent terms: is a anatomical entity; is a embryonic structure
Child terms with annotated genes: epiblast (7); shield (43); hypoblast (27)
Aspect: zebrafish anatomy

Genes whose perturbation gives this phenotype (13):
- amotl2a (angiomotin like 2a): (spatial pattern) TU + MO1-amotl2a ZDB-PUB-120301-7; (mislocalised) TU + MO1-amotl2a ZDB-PUB-120301-7; (increased distribution) TU + MO1-amotl2a ZDB-PUB-120301-7
- apela (apelin receptor early endogenous ligand): (constricted) apela<zf439/zf439> ZDB-PUB-140106-3
- bcl2l10 (BCL2 like 10): (decreased circumference) WT + MO1-bcl2l10 ZDB-PUB-140502-8
- bmp2b (bone morphogenetic protein 2b): (malformed) bmp2b<zf3958/zf3958> ZDB-PUB-221105-6
- foxh1 (forkhead box H1): (poorly differentiated) foxh1<m768/m768> ZDB-PUB-140923-29
- gdf3 (growth differentiation factor 3): (spatial pattern) gdf3<zy52/zy52> (AB) ZDB-PUB-171117-6; (dorsal region decreased amount) gdf3<zy52/zy52> (AB) ZDB-PUB-171117-6; (absent) gdf3<zy52/zy52> (AB) ZDB-PUB-171117-6; 3 more
- mixl1 (Mix paired-like homeobox): (poorly differentiated) mixl1<m425/m425> ZDB-PUB-140923-29
- myo1g (myosin IG): (decreased amount) myo1g<nce18b/nce18b> ZDB-PUB-240804-1
- pcgf5a (polycomb group ring finger 5a): (decreased distribution) WT + MO1-pcgf5a ZDB-PUB-240327-8
- pou5f3 (POU domain, class 5, transcription factor 3): (increased thickness) pou5f3<hi349Tg/hi349Tg> ZDB-PUB-060616-57; (morphology) pou5f3<m793/m793> (AB) ZDB-PUB-080218-29
- prmt8b (protein arginine methyltransferase 8b): (increased thickness) WT + MO2-prmt8b ZDB-PUB-130416-8
- tdgf1 (teratocarcinoma-derived growth factor 1): (poorly differentiated) tdgf1<tz257/tz257> ZDB-PUB-140923-29; (absent) tdgf1<tz257/tz257> ZDB-PUB-160823-6
- tdp2b (tyrosyl-DNA phosphodiesterase 2b): (increased thickness) WT + MO1-tdp2b ZDB-PUB-071129-9; (increased thickness) WT + MO1-tdp2b + MO2-tdp2b ZDB-PUB-071129-9; (increased thickness) WT + MO2-tdp2b ZDB-PUB-071129-9; 1 more

Further genes annotated to more specific terms (63):
admp antxr2a apcdd1l araf ccdc136b ccr7 cdh1 cdt1 cep128 cfl1 cftr clocka cthrc1a ctnnb2 ctsba dharma diaph2 dnaaf1 dun ezrb foxa3 gmnn grip2a hif1al hwa
kmt5aa lurap1 lzts2a marcksb mcm5 mctp2b mxtx2 myf5 myo1b nanog ndr1 net1 osr1 peli1b pigp pitx2 pkd2 pnhd ppp1r12a ptenb ptk2ab rab5ab rela rhoab s1pr1
s1pr2 setdb2 sox19b sox32 sptlc1 tbx16 traf7 tspan4a tspan6 wnt11f2 wnt5b wnt8a zmiz2
